MYBL2 (MYB proto-oncogene like 2)
Homo sapiens, ChIP-Atlas target genes

Method: ChIP-seq peaks within 1 kb of the transcription start site, averaged over public experiments; at most 1,000 genes are listed

Genes ranked by mean peak score (1000):
UBE2S SGO2 CDC20 BUB1B WEE1 EZH2 HMGB2 PLK1 PRC1 BIRC5 DEPDC1 G2E3 CSTF1 AURKA BUB1 CENPF NDC80 METTL4 KCTD9 CDCA2 RACGAP1 KIF15 KIAA1143 CKAP5 KIFC1
ECT2 ARHGEF39 UBE2T CCNA2 CALM2 CKAP2L SPC25 NUF2 TOP2A SMC4 IFT80 PBK CCNB1 CDKN2D TPX2 PHF19 H4C3 KIF2C KIF23 H2BC4 H2AC6 TGIF1 MDC1 CDK1 INCENP
MZT1 BORA NCAPD2 MRPL51 MATCAP2 ANLN TMPO CKS2 KIF18B STIL ZBED11 CENPA H2AZ2 SLC25A40 DBF4 DARS2 CENPL KPNA2 MXD3 NCAPG AURKB H2BC17 ATL2 RNF26 RBM15
OIP5 NUSAP1 CENPE CDK5RAP2 ARL6IP1 FZR1 NUCKS1 RANGAP1 PTTG1 SACK1D MKI67 POC5 C2orf69 TUBA1C GPSM2 HNRNPA2B1 CBX3 PIAS1 MAZ H2AX CDKN3 DEPDC1B ANP32E HJURP SRRT
H3C2 KIF20A BRD8 BUB3 REXO5 ERI2 TRIM59 ZNF221 KIF11 MTRF1L UBALD2 LMNB1 AIRIM ZNF165 CENPC NUDCD2 HMMR SHC1 CKS1B CDCA8 TUBA1B NCAPH ARHGAP11A-SCG5 ARHGAP11A GTSE1
CCNB2 HP1BP3 SAC3D1 RUMY3 SPAG5 CDC27 TICRR HYLS1 SRGAP2B RUMY4 FBXO5 KNSTRN RAD21 PCNT C21orf58 SRGAP2C RUMY2 SMPD4 MZT2B DLGAP5 SFPQ PDZD11 KIF4A SRGAP2 RUMY1
MSH5 CDC25C CEP295 MTRFR NEK2 TK1 MIS18BP1 TOMM70 LNP1 SKA2 PRR11 NPAS4 ATAD2 ARMC1 TTK ARHGAP19 PGAP2 H2BC11 H2AC11 KIF22 MTRNR2L2 SNIP1 CIT LUC7L2 HSCB
CHEK2 ATR PTGES3 ZMYM1 SKA3 MRPL57 JPT1 METTL15 KIF18A SMC3 ESPL1 ZCWPW1 MEPCE CCNG2 CUL3 IQGAP3 FBXO8 CEP44 KIF14 UBE2C NUP35 PNRC2 DUS3L CKAP2 E2F8
CDCA4 TMEM129 TACC3 KMT5A CDK19 RFC3 UBAP2 ING3 IPO11 CEP70 EXOSC6 HMGN2 PTRHD1 CENPO SPC24 MTRNR2L8 H2BC15 H2AC15 NEIL3 XPO5 POLH VTA1 NMBR AKIRIN2 SRSF10
CCDC146 SLC7A11 COX8A WDR62 THAP8 H4C12 FOXM1 RHNO1 ASPM HASPIN GAS2L3 PIF1 CENPN ZFP91 LPXN TIMM10 H4C11 MED7 TUBB4B MTFR2 DCAF7 TYMSOS TYMS PRRC2A CEP192
IER5 LOC112694756 EIF4E MAD2L1BP GTPBP2 CEP152 MAD2L1 SCAND3 NUMA1 LRTOMT ATF7IP MMACHC CCDC163 APOLD1 H3C15 H3C14 SNX5 MGME1 PSRC1 MAT2A RHEB EMC9 CENPW XKR7 JADE1
SGO1 SHCBP1 CDKN2C YEATS4 TMED5 CCDC18 DCLRE1C TNPO2 HSP90B1 LBR ZFPL1 CDCA5 OPA1 CBX1 RBSN PARPBP NUP37 UCP2 SRSF2 MFSD11 TTC32 H4C4 RGS3 DBF4B ATAD5
PPIP5K2 GIN1 ATP5F1B COX20 NSFL1C WDR77 ATP5PB RTKN2 CNTRL DHX8 TROAP WDR74 MZT2A TIMM9 KIAA0586 NDE1 METTL13 RBMX LCORL ASXL1 GBA1 FAM111A RCCD1 WDPCP MDH1
SPDL1 IQSEC3 TTF2 CDK12 PNPT1 FUS H2AZ1 KNL1 SLX4IP ING5 CYCS CCP110 PHF1 H1-2 CENPM SNRPC CYB5B SLC39A9 ERH MRPL27 EME1 CCNF HNRNPUL1 RPS7 STMN1
TBC1D31 ARF6 PLK4 C1orf174 ILF2 RDM1 FAM110A RRM2 NMT1 DCAKD PPM1B SRSF1 MYEF2 CTXN2 INTS12 GSTCD H4C15 H4C14 CBLL1 CEP85 VPS29 RAD9B TMEM138 CYB561A3 CTCF
CCDC88A RAD54L ZWINT ATF2 CAND1 ZNF232 CEP43 AKAP11 TDP1 CLASP1 ASH2L UBB MELK AMD1 DDX39A MYO9B HAUS8 CSTF3 DNA2 PRMT5 CEP55 ACSM3 CCDC34 PUM3 POT1
E2F3 USP1 HNRNPA1 CBX5 TOR1A POU2F1 EFCAB11 LDLR DIAPH3 BORCS7 ZNF268 ZKSCAN5 ZGRF1 LARP7 PCNA TCERG1 SYNGR4 HNRNPH1 FANCD2 TRMT2A RANBP1 FAM76B CEP57 DZIP3 CIP2A
ZNF785 POLR1H KATNA1 TMBIM6 RAPGEF6 NFYC H4C5 SCLT1 C4orf33 IPO4 MRPS18B PSMD14 PEX3 ADAT2 CEP350 SIRT4 H4C8 INTS7 DTL MAMSTR CARD8 CCDC174 SCRIB ERCC6L2 EEF1AKMT2
ATF6 NRDC CNTROB POLQ KRR1 SCNM1 LYSMD1 KBTBD6 PSPC1 SMG5 ZCCHC8 SPATC1L NDUFAF5 ESF1 PCBD2 GTF2A1 KAT7 SPA17 SIAE MED23 H3C3 NFIA ODF2 DGCR8 SMG8
H2BC21 TENT2 ZSCAN16 H2BC13 H2AC13 VKORC1 PHF12 MARCHF7 TUT1 PC MRPS18C HELQ SUN2 TMEM140 PABPN1 ITGB3BP EFCAB7 STAT1 HHIPL1 COX7A2 CCDC85C RFWD3 CLPB ANAPC11 ALYREF
PHACTR4 POLR2M CDC25B ZNF850 SNRPB ESCO2 COMMD4 ZBTB40 VPS26B NCAPD3 C12orf57 FBXO34 TSSC4 C1orf74 TMEM60 PHTF2 PPP1R35 ZNF24 SULT6B1 CEBPZOS PABIR3 PABIR2 PIP4P1 TEX14 RAD51C
LSM5 RAD51AP1 FERRY3 NME1-NME2 NME1 DENR NUP42 UCKL1 FNBP4 RPLP0 SNRPD1 SAYSD1 CWC25 CNIH4 BLM RASSF1 POLDIP3 PPIG TAF5 PSMG2 CEP76 RBM14-RBM4 RBM14 PRDX1 ZNF280C
CCNT1 SS18 EIF2AK3 SF3B6 FAM228B ALG8 CSTF2T DDX10 AJUBA SNUPN ID1 HMGB3 RPS29 HAX1 NOP14 GRK4 FAABTP CNEP1R1 FBXO43 MRPL24 PLEKHM3 SPIN4 GSPT1 MRFAP1 ZNF184
TFPT PRPF31 TNPO3 TMEM18 KLF6 PMS2 AIMP2 GINS1 PA2G4 CIAO3 LEMD2 UHRF2 SNAPC3 GORASP2 COX16 EIF3F CCNC CCNL1 ADSS2 RBL1 HTR5A RBM8A NOL11 KANSL3 HMGB1
ZCCHC3 TTI2 SLC25A32 DCAF13 NCOA7 SKA1 COASY STK16 GLB1L RGPD2 RGPD1 ATAD3A CDC25A PUS10 PEX13 TMEM245 FNIP1 TMA16 SOD2 CACYBP AURKAIP1 DMAC1 CMSS1 FAM185A LRCH4
FBXO24 NRL RNF4 ANAPC5 CDK5RAP1 CCDC124 SNORC SMC2 SMAD3 POLR2J3 DNTTIP2 ATXN2L PAFAH2 NOP58 MRPS16 DCAF8 SEC31A MFF FAM135A CFAP43 SAPCD2 POLR3E MTF2 SUZ12 NSUN3
DHFR2 CNPY3 NUDT2 KIF24 EIF1AD BANF1 GPR19 PPIL3 NIF3L1 CCDC77 ARL4A RABL3 GTF2E1 CELSR3 ZNF391 TPRKB CEP83 STYXL1 DCAF11 AHCTF1 PSMD5 RTF2 UBXN11 MIS18A KHDRBS1
RBM42 OXSR1 LRRC37A3 NDUFS7 CFAP20 INKA2 DDX20 STT3B PRIM2 STXBP4 COX11 KHDC4 TRIP4 PRR14 COMMD2 NEURL1B SNRPG TSN SRSF3 SLC25A21 ZMAT2 SIRT1 RAB37 ZBTB5 ZSCAN12
RPS3A PCF11 H4C2 NAV2 PPP4R3B CHMP4B KIF5B CENPI LRR1 MARF1 RPL5 IFTAP TUBGCP5 GEMIN2 SNAPC5 RBM12B BTBD10 CLDN12 GLRA1 POLG MTIF2 HAGH FAHD1 RRM1 SAE1
PAXBP1 TMEM242 THADA FMC1-LUC7L2 FMC1 API5 RPS8 PLAA IFT74 DMXL1 SEPTIN7 RTL10 GNB1L COPS4 ZNF546 SUPT5H GPATCH3 FOXN2 SECISBP2 ZNF888 PSMD7 RPGRIP1L FTO UCHL5 RO60
PPP2R5C KDM3A YJU2 MLH1 EPM2AIP1 KDM4D CWC15 SRSF11 EEF1A1 MRPL44 RBBP5 UNK PLPP7 VMAC NDUFA11 STX18 MND1 ZNF473 VRK3 RPS19 GPN3 FASTKD1 FAM216A GLRX5 SCFD1
DYNC2I2 ZC3H3 RPS15A PSMB6 ALKBH3 BLOC1S5 ZC3H10 PRPSAP1 PEX39 SUGP1 MAU2 TSFM SRSF7 RPL9 LIAS AP4E1 SKIC2 NUP62 NELFE IL4I1 ATF5 FLAD1 PPM1G GTF2H4 SPRTN
EXOC8 CHCHD2 NDUFAF1 ZEB1 GTF3C3 CHEK1 CXXC1 TMEM209 H2BC5 RPL27 RIC8B ZNF37A SLC35E2A KPNB1 TTC9C HACL2 HNRNPUL2 RAMAC H1-4 DPP9 TMEM59 MDM4 PPP6R1 KRABD2 TSLIG3B
UBE2F PREPL CAMKMT RCC1 MCCC2 AP3S2 STX16 DEMA1 TMEM128 AGFG2 ITFG2 RPS6 KIAA1586 HNRNPA0 NDUFS3 KBTBD4 CCNG1 GINS3 TIMM23 SESN3 WTAP HNMT UBP1 SEC22B PIMREG
FEM1A FASTKD2 TSEN15 TAF11 MMS22L TMX2 MED19 DDX18 TAS1R1 NOL9 CLEC16A FAF1 PRKCSH ODAD3 H2BC8 H2AC8 SLC25A11 RNF167 SLC25A25 NAIF1 EXO1 VPS50 HEPACAM2 TMEM186 SMARCAL1
PMM2 HMGN3 TCP1 PARP2 MRPL18 SLC30A6 RBM28 H1-10 TUBGCP3 SEC22C AP2S1 CPLX2 BAZ2A TMTC3 CEP290 RIF1 CCT8 PLGRKT ZW10 NVL LTA4H SASS6 DDX23 MOB4 ZNF688
KDM1A GOT1 THAP9 DSE FAAP24 CEP89 RANBP2 SF3A3 YME1L1 SMN2 SMN1 ARID3B VDAC3 CTNNBL1 POMZP3 HNRNPH2 CFAP418 UFD1 CDC45 AARS2 NAT10 DFFA COQ9 CIAPIN1 SLC39A3
SLC33A1 HMGCR DNAJC9 HSPA13 SLC45A4 DNAJB4 AFG2A NUDT6 TRIM37 NOL7 COQ2 TRAIP C9orf40 STAT3 H2AC19 H2AC18 FBXO48 APLF RPL12 LRSAM1 STRIP1 PDIA4 CDR2 ZNF653 RAP2A
G6PC3 UBLCP1 COX18 PGAP1 MDM2 VIPAS39 MAGOHB AHSA1 EIF4A2 SCAMP3 RPL38 COPS7B WFDC3 L1CAM DNTTIP1 DCTN3 C19orf53 SSBP1 ING1 MCM3 SLBP SACM1L QRICH1 C18orf32 UBE2D3
USP32 NOP16 HIGD2A GAB1 CREBL2 CSE1L ASF1B CCAR2 IRF9 GMNN EDC4 RNF168 GTF2H2C_2 SLMAP ERCC5 STK17B FARSB FANCG IREB2 HIRIP3 COPS8 AQR RNPS1 NDUFAF3 LTV1
